Organism: Homo sapiens
Source: miEAA, GO Annotations indirect mature

microRNAs (1330):
hsa-let-7a-2-3p, hsa-let-7a-3p, hsa-let-7a-5p, hsa-let-7b-3p, hsa-let-7b-5p, hsa-let-7c-3p, hsa-let-7c-5p, hsa-let-7d-5p, hsa-let-7e-5p, hsa-let-7f-1-3p, hsa-let-7f-2-3p, hsa-let-7f-5p, hsa-let-7g-3p, hsa-let-7g-5p, hsa-let-7i-5p, hsa-miR-1-3p, hsa-miR-1-5p, hsa-miR-100-3p, hsa-miR-100-5p, hsa-miR-101-3p, hsa-miR-103a-2-5p, hsa-miR-103a-3p, hsa-miR-105-5p, hsa-miR-106a-3p, hsa-miR-106a-5p,
hsa-miR-106b-3p, hsa-miR-106b-5p, hsa-miR-107, hsa-miR-10a-5p, hsa-miR-10b-3p, hsa-miR-10b-5p, hsa-miR-1178-3p, hsa-miR-1180-3p, hsa-miR-1180-5p, hsa-miR-1184, hsa-miR-1185-1-3p, hsa-miR-1185-2-3p, hsa-miR-1193, hsa-miR-1199-5p, hsa-miR-1200, hsa-miR-1202, hsa-miR-1206, hsa-miR-1207-5p, hsa-miR-1208, hsa-miR-122-5p, hsa-miR-1224-3p, hsa-miR-1225-3p, hsa-miR-1226-3p, hsa-miR-1227-3p, hsa-miR-1228-3p,
hsa-miR-1228-5p, hsa-miR-1229-3p, hsa-miR-122b-5p, hsa-miR-1231, hsa-miR-1233-3p, hsa-miR-1233-5p, hsa-miR-1234-3p, hsa-miR-1237-5p, hsa-miR-1238-3p, hsa-miR-1238-5p, hsa-miR-124-3p, hsa-miR-1244, hsa-miR-1245a, hsa-miR-1245b-3p, hsa-miR-1245b-5p, hsa-miR-1246, hsa-miR-1247-3p, hsa-miR-1248, hsa-miR-1249-5p, hsa-miR-1250-3p, hsa-miR-1251-3p, hsa-miR-1252-3p, hsa-miR-1252-5p, hsa-miR-1253, hsa-miR-1255a,
hsa-miR-1255b-5p, hsa-miR-1257, hsa-miR-125a-5p, hsa-miR-125b-5p, hsa-miR-1260a, hsa-miR-1260b, hsa-miR-1262, hsa-miR-1266-5p, hsa-miR-1268a, hsa-miR-1268b, hsa-miR-1273h-5p, hsa-miR-1275, hsa-miR-1276, hsa-miR-1277-5p, hsa-miR-1278, hsa-miR-128-3p, hsa-miR-1281, hsa-miR-1283, hsa-miR-1284, hsa-miR-1285-3p, hsa-miR-1286, hsa-miR-1289, hsa-miR-129-1-3p, hsa-miR-129-2-3p, hsa-miR-129-5p,
hsa-miR-1290, hsa-miR-1291, hsa-miR-1292-3p, hsa-miR-1292-5p, hsa-miR-1294, hsa-miR-1295a, hsa-miR-1295b-3p, hsa-miR-1296-5p, hsa-miR-1297, hsa-miR-1298-5p, hsa-miR-1299, hsa-miR-1301-3p, hsa-miR-1302, hsa-miR-1303, hsa-miR-1304-3p, hsa-miR-1306-3p, hsa-miR-1306-5p, hsa-miR-1307-3p, hsa-miR-130a-3p, hsa-miR-130b-3p, hsa-miR-130b-5p, hsa-miR-132-3p, hsa-miR-1321, hsa-miR-1323, hsa-miR-1324,
hsa-miR-133a-5p, hsa-miR-134-5p, hsa-miR-1343-3p, hsa-miR-1343-5p, hsa-miR-135b-3p, hsa-miR-136-3p, hsa-miR-138-5p, hsa-miR-139-3p, hsa-miR-139-5p, hsa-miR-141-5p, hsa-miR-142-3p, hsa-miR-142-5p, hsa-miR-143-5p, hsa-miR-144-3p, hsa-miR-146a-5p, hsa-miR-146b-5p, hsa-miR-147a, hsa-miR-148a-3p, hsa-miR-148a-5p, hsa-miR-148b-3p, hsa-miR-149-3p, hsa-miR-149-5p, hsa-miR-150-5p, hsa-miR-151a-5p, hsa-miR-152-3p,
hsa-miR-153-5p, hsa-miR-154-3p, hsa-miR-155-5p, hsa-miR-15a-5p, hsa-miR-15b-3p, hsa-miR-15b-5p, hsa-miR-16-1-3p, hsa-miR-16-2-3p, hsa-miR-16-5p, hsa-miR-17-3p, hsa-miR-17-5p, hsa-miR-181a-2-3p, hsa-miR-181a-5p, hsa-miR-181b-5p, hsa-miR-181c-5p, hsa-miR-181d-3p, hsa-miR-181d-5p, hsa-miR-182-5p, hsa-miR-1827, hsa-miR-183-3p, hsa-miR-183-5p, hsa-miR-185-3p, hsa-miR-185-5p, hsa-miR-186-3p, hsa-miR-186-5p,
hsa-miR-187-3p, hsa-miR-187-5p, hsa-miR-188-3p, hsa-miR-18a-3p, hsa-miR-18a-5p, hsa-miR-18b-5p, hsa-miR-1908-5p, hsa-miR-1909-3p, hsa-miR-190a-3p, hsa-miR-1910-3p, hsa-miR-1910-5p, hsa-miR-1911-5p, hsa-miR-1914-3p, hsa-miR-1914-5p, hsa-miR-1915-3p, hsa-miR-1915-5p, hsa-miR-192-3p, hsa-miR-192-5p, hsa-miR-193a-3p, hsa-miR-193b-3p, hsa-miR-193b-5p, hsa-miR-194-3p, hsa-miR-195-3p, hsa-miR-195-5p, hsa-miR-196a-3p,
hsa-miR-196a-5p, hsa-miR-196b-5p, hsa-miR-197-3p, hsa-miR-1976, hsa-miR-199a-3p, hsa-miR-199a-5p, hsa-miR-19b-3p, hsa-miR-200a-5p, hsa-miR-200b-3p, hsa-miR-200b-5p, hsa-miR-200c-3p, hsa-miR-200c-5p, hsa-miR-203a-3p, hsa-miR-203b-3p, hsa-miR-204-5p, hsa-miR-205-5p, hsa-miR-2053, hsa-miR-206, hsa-miR-208a-5p, hsa-miR-208b-5p, hsa-miR-20a-3p, hsa-miR-20a-5p, hsa-miR-20b-3p, hsa-miR-20b-5p, hsa-miR-21-5p,
hsa-miR-210-3p, hsa-miR-211-5p, hsa-miR-2115-3p, hsa-miR-2116-3p, hsa-miR-2116-5p, hsa-miR-212-3p, hsa-miR-212-5p, hsa-miR-214-3p, hsa-miR-214-5p, hsa-miR-215-5p, hsa-miR-216a-3p, hsa-miR-216a-5p, hsa-miR-217-5p, hsa-miR-218-5p, hsa-miR-219a-1-3p, hsa-miR-219a-2-3p, hsa-miR-219b-3p, hsa-miR-219b-5p, hsa-miR-22-3p, hsa-miR-22-5p, hsa-miR-221-3p, hsa-miR-222-3p, hsa-miR-223-3p, hsa-miR-223-5p, hsa-miR-224-3p,
hsa-miR-224-5p, hsa-miR-2278, hsa-miR-2355-5p, hsa-miR-2392, hsa-miR-23a-3p, hsa-miR-23a-5p, hsa-miR-23b-3p, hsa-miR-23b-5p, hsa-miR-24-3p, hsa-miR-2467-3p, hsa-miR-25-3p, hsa-miR-25-5p, hsa-miR-2681-5p, hsa-miR-2682-3p, hsa-miR-26a-5p, hsa-miR-26b-5p, hsa-miR-27b-5p, hsa-miR-28-5p, hsa-miR-2861, hsa-miR-296-3p, hsa-miR-296-5p, hsa-miR-29a-3p, hsa-miR-29a-5p, hsa-miR-29b-1-5p, hsa-miR-29b-3p,
hsa-miR-29c-3p, hsa-miR-301a-3p, hsa-miR-301b-3p, hsa-miR-302a-3p, hsa-miR-302b-3p, hsa-miR-302b-5p, hsa-miR-302c-3p, hsa-miR-302d-3p, hsa-miR-302d-5p, hsa-miR-302e, hsa-miR-302f, hsa-miR-3064-3p, hsa-miR-3065-3p, hsa-miR-3074-5p, hsa-miR-30a-3p, hsa-miR-30a-5p, hsa-miR-30b-3p, hsa-miR-30b-5p, hsa-miR-30c-1-3p, hsa-miR-30c-2-3p, hsa-miR-30c-5p, hsa-miR-30d-3p, hsa-miR-30d-5p, hsa-miR-30e-3p, hsa-miR-30e-5p,
hsa-miR-31-3p, hsa-miR-31-5p, hsa-miR-3116, hsa-miR-3117-5p, hsa-miR-3118, hsa-miR-3120-3p, hsa-miR-3120-5p, hsa-miR-3121-3p, hsa-miR-3121-5p, hsa-miR-3123, hsa-miR-3124-3p, hsa-miR-3125, hsa-miR-3126-5p, hsa-miR-3127-3p, hsa-miR-3130-5p, hsa-miR-3133, hsa-miR-3135b, hsa-miR-3136-5p, hsa-miR-3137, hsa-miR-3139, hsa-miR-3141, hsa-miR-3142, hsa-miR-3144-5p, hsa-miR-3145-5p, hsa-miR-3148,
hsa-miR-3152-3p, hsa-miR-3152-5p, hsa-miR-3153, hsa-miR-3154, hsa-miR-3155a, hsa-miR-3155b, hsa-miR-3156-3p, hsa-miR-3156-5p, hsa-miR-3160-3p, hsa-miR-3161, hsa-miR-3162-3p, hsa-miR-3163, hsa-miR-3164, hsa-miR-3165, hsa-miR-3167, hsa-miR-3170, hsa-miR-3173-3p, hsa-miR-3174, hsa-miR-3175, hsa-miR-3177-5p, hsa-miR-3178, hsa-miR-3179, hsa-miR-3184-5p, hsa-miR-3185, hsa-miR-3187-3p,
hsa-miR-3187-5p, hsa-miR-3190-3p, hsa-miR-3191-3p, hsa-miR-3191-5p, hsa-miR-3194-5p, hsa-miR-3195, hsa-miR-3198, hsa-miR-32-3p, hsa-miR-32-5p, hsa-miR-3200-3p, hsa-miR-3202, hsa-miR-320a-3p, hsa-miR-320b, hsa-miR-323a-3p, hsa-miR-323a-5p, hsa-miR-324-3p, hsa-miR-324-5p, hsa-miR-326, hsa-miR-328-3p, hsa-miR-329-3p, hsa-miR-330-3p, hsa-miR-330-5p, hsa-miR-331-3p, hsa-miR-335-3p, hsa-miR-335-5p,
hsa-miR-338-3p, hsa-miR-338-5p, hsa-miR-339-5p, hsa-miR-33a-3p, hsa-miR-33a-5p, hsa-miR-340-3p, hsa-miR-340-5p, hsa-miR-342-3p, hsa-miR-342-5p, hsa-miR-34a-3p, hsa-miR-34a-5p, hsa-miR-34b-3p, hsa-miR-34c-3p, hsa-miR-34c-5p, hsa-miR-3529-3p, hsa-miR-3529-5p, hsa-miR-3605-5p, hsa-miR-3606-3p, hsa-miR-3609, hsa-miR-361-3p, hsa-miR-361-5p, hsa-miR-3612, hsa-miR-3613-3p, hsa-miR-3614-5p, hsa-miR-3615,
hsa-miR-3616-5p, hsa-miR-3617-5p, hsa-miR-3619-5p, hsa-miR-362-3p, hsa-miR-362-5p, hsa-miR-3622a-3p, hsa-miR-3622b-3p, hsa-miR-363-5p, hsa-miR-3646, hsa-miR-3652, hsa-miR-3658, hsa-miR-3659, hsa-miR-365a-3p, hsa-miR-365b-3p, hsa-miR-3662, hsa-miR-3663-3p, hsa-miR-3663-5p, hsa-miR-3664-3p, hsa-miR-3664-5p, hsa-miR-3665, hsa-miR-3666, hsa-miR-3667-3p, hsa-miR-3667-5p, hsa-miR-3668, hsa-miR-3671,
hsa-miR-3672, hsa-miR-3674, hsa-miR-3675-5p, hsa-miR-3678-3p, hsa-miR-3679-3p, hsa-miR-3681-3p, hsa-miR-3686, hsa-miR-3689a-3p, hsa-miR-3689b-3p, hsa-miR-3689c, hsa-miR-3692-3p, hsa-miR-370-3p, hsa-miR-370-5p, hsa-miR-3714, hsa-miR-371a-5p, hsa-miR-371b-5p, hsa-miR-372-3p, hsa-miR-372-5p, hsa-miR-373-3p, hsa-miR-373-5p, hsa-miR-374a-3p, hsa-miR-374c-5p, hsa-miR-375-3p, hsa-miR-376a-3p, hsa-miR-376c-3p,
hsa-miR-377-5p, hsa-miR-378a-3p, hsa-miR-378a-5p, hsa-miR-379-5p, hsa-miR-380-5p, hsa-miR-383-3p, hsa-miR-384, hsa-miR-3907, hsa-miR-3908, hsa-miR-3911, hsa-miR-3915, hsa-miR-3916, hsa-miR-3919, hsa-miR-3924, hsa-miR-3925-3p, hsa-miR-3926, hsa-miR-3928-3p, hsa-miR-3929, hsa-miR-3936, hsa-miR-3941, hsa-miR-3942-3p, hsa-miR-3942-5p, hsa-miR-3943, hsa-miR-3944-5p, hsa-miR-3945,
hsa-miR-3972, hsa-miR-3973, hsa-miR-3974, hsa-miR-3976, hsa-miR-409-5p, hsa-miR-410-3p, hsa-miR-412-3p, hsa-miR-421, hsa-miR-423-3p, hsa-miR-423-5p, hsa-miR-424-5p, hsa-miR-425-3p, hsa-miR-425-5p, hsa-miR-4252, hsa-miR-4253, hsa-miR-4254, hsa-miR-4255, hsa-miR-4257, hsa-miR-4259, hsa-miR-4261, hsa-miR-4262, hsa-miR-4270, hsa-miR-4271, hsa-miR-4272, hsa-miR-4273,
hsa-miR-4275, hsa-miR-4276, hsa-miR-4278, hsa-miR-4279, hsa-miR-4280, hsa-miR-4282, hsa-miR-4283, hsa-miR-4284, hsa-miR-4289, hsa-miR-429, hsa-miR-4291, hsa-miR-4293, hsa-miR-4294, hsa-miR-4295, hsa-miR-4297, hsa-miR-4298, hsa-miR-4299, hsa-miR-4300, hsa-miR-4301, hsa-miR-4303, hsa-miR-4306, hsa-miR-4307, hsa-miR-4309, hsa-miR-431-5p, hsa-miR-4310,
hsa-miR-4312, hsa-miR-4316, hsa-miR-432-3p, hsa-miR-432-5p, hsa-miR-4324, hsa-miR-4327, hsa-miR-433-3p, hsa-miR-4418, hsa-miR-4421, hsa-miR-4423-5p, hsa-miR-4424, hsa-miR-4426, hsa-miR-4428, hsa-miR-4430, hsa-miR-4433a-3p, hsa-miR-4433a-5p, hsa-miR-4434, hsa-miR-4435, hsa-miR-4436b-5p, hsa-miR-4438, hsa-miR-4439, hsa-miR-4441, hsa-miR-4443, hsa-miR-4446-3p, hsa-miR-4446-5p,
hsa-miR-4447, hsa-miR-4450, hsa-miR-4451, hsa-miR-4452, hsa-miR-4456, hsa-miR-4458, hsa-miR-4460, hsa-miR-4465, hsa-miR-4468, hsa-miR-4471, hsa-miR-4472, hsa-miR-4476, hsa-miR-4478, hsa-miR-448, hsa-miR-4481, hsa-miR-4482-5p, hsa-miR-4484, hsa-miR-4485-5p, hsa-miR-4486, hsa-miR-4487, hsa-miR-4488, hsa-miR-4489, hsa-miR-4490, hsa-miR-4492, hsa-miR-4493,
hsa-miR-4495, hsa-miR-4496, hsa-miR-4498, hsa-miR-4499, hsa-miR-449a, hsa-miR-449b-5p, hsa-miR-4500, hsa-miR-4505, hsa-miR-4510, hsa-miR-4512, hsa-miR-4513, hsa-miR-4516, hsa-miR-4517, hsa-miR-4518, hsa-miR-451b, hsa-miR-452-5p, hsa-miR-4521, hsa-miR-4523, hsa-miR-4524a-3p, hsa-miR-4524a-5p, hsa-miR-4524b-3p, hsa-miR-4524b-5p, hsa-miR-4525, hsa-miR-4530, hsa-miR-4531,
hsa-miR-4533, hsa-miR-4534, hsa-miR-4537, hsa-miR-4539, hsa-miR-454-3p, hsa-miR-455-3p, hsa-miR-4635, hsa-miR-4638-5p, hsa-miR-4640-5p, hsa-miR-4641, hsa-miR-4644, hsa-miR-4647, hsa-miR-4648, hsa-miR-4649-3p, hsa-miR-4650-3p, hsa-miR-4651, hsa-miR-4652-3p, hsa-miR-4652-5p, hsa-miR-4655-5p, hsa-miR-4659a-3p, hsa-miR-4659b-3p, hsa-miR-466, hsa-miR-4660, hsa-miR-4661-3p, hsa-miR-4662a-3p,
hsa-miR-4662b, hsa-miR-4663, hsa-miR-4664-5p, hsa-miR-4665-5p, hsa-miR-4666a-5p, hsa-miR-4667-3p, hsa-miR-4668-5p, hsa-miR-4670-3p, hsa-miR-4672, hsa-miR-4676-3p, hsa-miR-4677-3p, hsa-miR-4677-5p, hsa-miR-4679, hsa-miR-4680-5p, hsa-miR-4681, hsa-miR-4682, hsa-miR-4684-5p, hsa-miR-4685-5p, hsa-miR-4687-3p, hsa-miR-4688, hsa-miR-4691-5p, hsa-miR-4693-3p, hsa-miR-4694-3p, hsa-miR-4694-5p, hsa-miR-4695-3p,
hsa-miR-4695-5p, hsa-miR-4696, hsa-miR-4697-3p, hsa-miR-4697-5p, hsa-miR-4700-3p, hsa-miR-4701-3p, hsa-miR-4701-5p, hsa-miR-4703-3p, hsa-miR-4703-5p, hsa-miR-4705, hsa-miR-4706, hsa-miR-4709-5p, hsa-miR-4712-3p, hsa-miR-4712-5p, hsa-miR-4713-5p, hsa-miR-4714-3p, hsa-miR-4716-3p, hsa-miR-4716-5p, hsa-miR-4720-3p, hsa-miR-4721, hsa-miR-4722-3p, hsa-miR-4722-5p, hsa-miR-4723-5p, hsa-miR-4724-3p, hsa-miR-4724-5p,
hsa-miR-4725-3p, hsa-miR-4725-5p, hsa-miR-4726-3p, hsa-miR-4726-5p, hsa-miR-4727-3p, hsa-miR-4728-3p, hsa-miR-4728-5p, hsa-miR-4729, hsa-miR-4731-3p, hsa-miR-4731-5p, hsa-miR-4732-5p, hsa-miR-4735-3p, hsa-miR-4736, hsa-miR-4738-3p, hsa-miR-4738-5p, hsa-miR-4739, hsa-miR-4740-3p, hsa-miR-4743-3p, hsa-miR-4743-5p, hsa-miR-4745-5p, hsa-miR-4747-3p, hsa-miR-4747-5p, hsa-miR-4749-5p, hsa-miR-4750-3p, hsa-miR-4753-3p,
hsa-miR-4755-5p, hsa-miR-4756-3p, hsa-miR-4756-5p, hsa-miR-4757-5p, hsa-miR-4763-3p, hsa-miR-4766-3p, hsa-miR-4766-5p, hsa-miR-4768-3p, hsa-miR-4768-5p, hsa-miR-4772-3p, hsa-miR-4773, hsa-miR-4774-3p, hsa-miR-4775, hsa-miR-4777-5p, hsa-miR-4778-3p, hsa-miR-4779, hsa-miR-4781-3p, hsa-miR-4781-5p, hsa-miR-4782-5p, hsa-miR-4786-3p, hsa-miR-4786-5p, hsa-miR-4789-3p, hsa-miR-4789-5p, hsa-miR-4790-3p, hsa-miR-4793-3p,
hsa-miR-4795-3p, hsa-miR-4796-3p, hsa-miR-4797-5p, hsa-miR-4801, hsa-miR-4802-3p, hsa-miR-4803, hsa-miR-4804-3p, hsa-miR-483-3p, hsa-miR-483-5p, hsa-miR-484, hsa-miR-485-5p, hsa-miR-486-3p, hsa-miR-487a-3p, hsa-miR-488-3p, hsa-miR-490-3p, hsa-miR-493-5p, hsa-miR-495-3p, hsa-miR-496, hsa-miR-497-3p, hsa-miR-497-5p, hsa-miR-498-5p, hsa-miR-4999-3p, hsa-miR-499b-5p, hsa-miR-5001-3p, hsa-miR-5001-5p,
hsa-miR-5002-5p, hsa-miR-5003-3p, hsa-miR-5003-5p, hsa-miR-5006-3p, hsa-miR-5007-3p, hsa-miR-500a-5p, hsa-miR-500b-5p, hsa-miR-501-5p, hsa-miR-5010-5p, hsa-miR-5011-5p, hsa-miR-502-5p, hsa-miR-503-3p, hsa-miR-503-5p, hsa-miR-504-3p, hsa-miR-5047, hsa-miR-505-3p, hsa-miR-505-5p, hsa-miR-508-5p, hsa-miR-5088-3p, hsa-miR-5089-3p, hsa-miR-5089-5p, hsa-miR-509-3-5p, hsa-miR-509-5p, hsa-miR-5093, hsa-miR-510-5p,
hsa-miR-5100, hsa-miR-511-3p, hsa-miR-512-3p, hsa-miR-512-5p, hsa-miR-513a-3p, hsa-miR-513c-3p, hsa-miR-515-5p, hsa-miR-516a-5p, hsa-miR-516b-5p, hsa-miR-5186, hsa-miR-5189-5p, hsa-miR-518c-5p, hsa-miR-518d-5p, hsa-miR-518e-5p, hsa-miR-518f-5p, hsa-miR-5192, hsa-miR-5193, hsa-miR-5194, hsa-miR-5195-5p, hsa-miR-5196-5p, hsa-miR-5197-3p, hsa-miR-5197-5p, hsa-miR-519a-3p, hsa-miR-519a-5p, hsa-miR-519b-3p,
hsa-miR-519b-5p, hsa-miR-519c-3p, hsa-miR-519c-5p, hsa-miR-519d-3p, hsa-miR-519d-5p, hsa-miR-519e-5p, hsa-miR-520a-3p, hsa-miR-520a-5p, hsa-miR-520b-3p, hsa-miR-520c-3p, hsa-miR-520c-5p, hsa-miR-520d-3p, hsa-miR-520d-5p, hsa-miR-520e-3p, hsa-miR-520g-3p, hsa-miR-520g-5p, hsa-miR-520h, hsa-miR-522-3p, hsa-miR-522-5p, hsa-miR-523-5p, hsa-miR-524-5p, hsa-miR-525-5p, hsa-miR-526a-5p, hsa-miR-526b-3p, hsa-miR-532-3p,
hsa-miR-539-3p, hsa-miR-539-5p, hsa-miR-541-5p, hsa-miR-544b, hsa-miR-545-3p, hsa-miR-548a-5p, hsa-miR-548aa, hsa-miR-548ab, hsa-miR-548ac, hsa-miR-548ad-5p, hsa-miR-548ae-3p, hsa-miR-548ae-5p, hsa-miR-548ah-3p, hsa-miR-548ah-5p, hsa-miR-548aj-3p, hsa-miR-548ak, hsa-miR-548am-3p, hsa-miR-548am-5p, hsa-miR-548ap-3p, hsa-miR-548ap-5p, hsa-miR-548aq-3p, hsa-miR-548aq-5p, hsa-miR-548ar-5p, hsa-miR-548as-3p, hsa-miR-548as-5p,
hsa-miR-548at-3p, hsa-miR-548at-5p, hsa-miR-548au-3p, hsa-miR-548au-5p, hsa-miR-548av-5p, hsa-miR-548ay-3p, hsa-miR-548ay-5p, hsa-miR-548b-5p, hsa-miR-548bb-3p, hsa-miR-548bb-5p, hsa-miR-548c-3p, hsa-miR-548c-5p, hsa-miR-548d-3p, hsa-miR-548d-5p, hsa-miR-548e-5p, hsa-miR-548g-3p, hsa-miR-548h-3p, hsa-miR-548h-5p, hsa-miR-548i, hsa-miR-548j-3p, hsa-miR-548j-5p, hsa-miR-548k, hsa-miR-548l, hsa-miR-548n, hsa-miR-548o-5p,
hsa-miR-548p, hsa-miR-548q, hsa-miR-548s, hsa-miR-548t-3p, hsa-miR-548v, hsa-miR-548w, hsa-miR-548x-3p, hsa-miR-548y, hsa-miR-548z, hsa-miR-550a-3p, hsa-miR-550b-2-5p, hsa-miR-551b-5p, hsa-miR-556-5p, hsa-miR-5571-5p, hsa-miR-5579-3p, hsa-miR-5579-5p, hsa-miR-5581-3p, hsa-miR-5581-5p, hsa-miR-5582-3p, hsa-miR-5582-5p, hsa-miR-5584-5p, hsa-miR-5586-3p, hsa-miR-5586-5p, hsa-miR-5587-5p, hsa-miR-5588-3p,
hsa-miR-5589-3p, hsa-miR-5589-5p, hsa-miR-559, hsa-miR-5590-3p, hsa-miR-5590-5p, hsa-miR-5591-5p, hsa-miR-561-3p, hsa-miR-563, hsa-miR-564, hsa-miR-5680, hsa-miR-5681a, hsa-miR-5688, hsa-miR-5689, hsa-miR-5690, hsa-miR-5692a, hsa-miR-5693, hsa-miR-5695, hsa-miR-5696, hsa-miR-5697, hsa-miR-5698, hsa-miR-5699-3p, hsa-miR-570-3p, hsa-miR-5700, hsa-miR-5703, hsa-miR-5706,
hsa-miR-571, hsa-miR-572, hsa-miR-573, hsa-miR-574-5p, hsa-miR-577, hsa-miR-5787, hsa-miR-579-3p, hsa-miR-580-3p, hsa-miR-580-5p, hsa-miR-581, hsa-miR-582-3p, hsa-miR-582-5p, hsa-miR-583, hsa-miR-584-5p, hsa-miR-586, hsa-miR-587, hsa-miR-588, hsa-miR-590-3p, hsa-miR-590-5p, hsa-miR-595, hsa-miR-596, hsa-miR-597-3p, hsa-miR-597-5p, hsa-miR-598-3p, hsa-miR-599,
hsa-miR-600, hsa-miR-603, hsa-miR-605-3p, hsa-miR-6068, hsa-miR-607, hsa-miR-6072, hsa-miR-6073, hsa-miR-6074, hsa-miR-6077, hsa-miR-6079, hsa-miR-608, hsa-miR-6083, hsa-miR-6086, hsa-miR-6090, hsa-miR-610, hsa-miR-612, hsa-miR-6124, hsa-miR-6125, hsa-miR-6126, hsa-miR-6127, hsa-miR-6128, hsa-miR-6129, hsa-miR-613, hsa-miR-6130, hsa-miR-6131,
hsa-miR-6132, hsa-miR-6133, hsa-miR-615-3p, hsa-miR-616-5p, hsa-miR-619-5p, hsa-miR-621, hsa-miR-623, hsa-miR-624-5p, hsa-miR-625-3p, hsa-miR-625-5p, hsa-miR-626, hsa-miR-627-3p, hsa-miR-627-5p, hsa-miR-628-5p, hsa-miR-634, hsa-miR-637, hsa-miR-641, hsa-miR-642b-5p, hsa-miR-644a, hsa-miR-646, hsa-miR-649, hsa-miR-6499-3p, hsa-miR-650, hsa-miR-6500-3p, hsa-miR-6501-3p,
hsa-miR-6501-5p, hsa-miR-6502-3p, hsa-miR-6504-3p, hsa-miR-6505-5p, hsa-miR-6506-5p, hsa-miR-6507-3p, hsa-miR-6508-3p, hsa-miR-6509-3p, hsa-miR-6509-5p, hsa-miR-651-3p, hsa-miR-6510-5p, hsa-miR-6511a-3p, hsa-miR-6511a-5p, hsa-miR-6511b-3p, hsa-miR-6511b-5p, hsa-miR-6512-3p, hsa-miR-6513-3p, hsa-miR-6514-3p, hsa-miR-6514-5p, hsa-miR-6515-5p, hsa-miR-6516-3p, hsa-miR-6516-5p, hsa-miR-652-3p, hsa-miR-655-3p, hsa-miR-655-5p,
hsa-miR-656-3p, hsa-miR-656-5p, hsa-miR-658, hsa-miR-659-5p, hsa-miR-660-3p, hsa-miR-661, hsa-miR-663a, hsa-miR-664a-3p, hsa-miR-664b-3p, hsa-miR-665, hsa-miR-668-3p, hsa-miR-670-3p, hsa-miR-671-5p, hsa-miR-6715a-3p, hsa-miR-6715b-3p, hsa-miR-6716-3p, hsa-miR-6716-5p, hsa-miR-6720-5p, hsa-miR-6721-5p, hsa-miR-6722-3p, hsa-miR-6724-5p, hsa-miR-6726-3p, hsa-miR-6726-5p, hsa-miR-6727-3p, hsa-miR-6730-3p,
hsa-miR-6730-5p, hsa-miR-6731-5p, hsa-miR-6732-5p, hsa-miR-6733-3p, hsa-miR-6733-5p, hsa-miR-6734-3p, hsa-miR-6734-5p, hsa-miR-6735-3p, hsa-miR-6736-3p, hsa-miR-6736-5p, hsa-miR-6737-5p, hsa-miR-6738-5p, hsa-miR-6739-3p, hsa-miR-6739-5p, hsa-miR-6741-3p, hsa-miR-6741-5p, hsa-miR-6742-3p, hsa-miR-6743-5p, hsa-miR-6744-3p, hsa-miR-6745, hsa-miR-6746-5p, hsa-miR-6747-3p, hsa-miR-6747-5p, hsa-miR-6748-5p, hsa-miR-6749-3p,
hsa-miR-6750-5p, hsa-miR-6751-3p, hsa-miR-6751-5p, hsa-miR-6752-3p, hsa-miR-6752-5p, hsa-miR-6754-5p, hsa-miR-6755-3p, hsa-miR-6756-3p, hsa-miR-6756-5p, hsa-miR-6758-5p, hsa-miR-6759-5p, hsa-miR-676-5p, hsa-miR-6760-3p, hsa-miR-6760-5p, hsa-miR-6761-5p, hsa-miR-6764-3p, hsa-miR-6764-5p, hsa-miR-6765-3p, hsa-miR-6766-5p, hsa-miR-6768-5p, hsa-miR-6770-5p, hsa-miR-6771-3p, hsa-miR-6771-5p, hsa-miR-6773-5p, hsa-miR-6775-3p,
hsa-miR-6776-5p, hsa-miR-6777-3p, hsa-miR-6777-5p, hsa-miR-6778-3p, hsa-miR-6778-5p, hsa-miR-6779-5p, hsa-miR-6780a-5p, hsa-miR-6780b-5p, hsa-miR-6781-3p, hsa-miR-6782-5p, hsa-miR-6783-3p, hsa-miR-6783-5p, hsa-miR-6784-5p, hsa-miR-6785-5p, hsa-miR-6786-3p, hsa-miR-6787-3p, hsa-miR-6787-5p, hsa-miR-6788-3p, hsa-miR-6788-5p, hsa-miR-6789-5p, hsa-miR-6791-3p, hsa-miR-6792-3p, hsa-miR-6793-5p, hsa-miR-6794-5p, hsa-miR-6795-5p,
hsa-miR-6797-5p, hsa-miR-6798-3p, hsa-miR-6798-5p, hsa-miR-6799-5p, hsa-miR-6800-3p, hsa-miR-6801-3p, hsa-miR-6801-5p, hsa-miR-6803-5p, hsa-miR-6804-5p, hsa-miR-6805-5p, hsa-miR-6807-3p, hsa-miR-6807-5p, hsa-miR-6808-5p, hsa-miR-6809-5p, hsa-miR-6810-3p, hsa-miR-6810-5p, hsa-miR-6811-3p, hsa-miR-6811-5p, hsa-miR-6812-5p, hsa-miR-6813-3p, hsa-miR-6815-5p, hsa-miR-6817-3p, hsa-miR-6818-5p, hsa-miR-6819-3p, hsa-miR-6819-5p,
hsa-miR-6820-3p, hsa-miR-6822-5p, hsa-miR-6824-3p, hsa-miR-6824-5p, hsa-miR-6825-5p, hsa-miR-6826-3p, hsa-miR-6827-3p, hsa-miR-6827-5p, hsa-miR-6829-3p, hsa-miR-6830-5p, hsa-miR-6831-3p, hsa-miR-6832-3p, hsa-miR-6832-5p, hsa-miR-6833-3p, hsa-miR-6833-5p, hsa-miR-6834-5p, hsa-miR-6836-3p, hsa-miR-6836-5p, hsa-miR-6837-5p, hsa-miR-6838-3p, hsa-miR-6838-5p, hsa-miR-6840-3p, hsa-miR-6841-3p, hsa-miR-6842-5p, hsa-miR-6843-3p,
hsa-miR-6845-3p, hsa-miR-6846-3p, hsa-miR-6846-5p, hsa-miR-6847-3p, hsa-miR-6847-5p, hsa-miR-6848-3p, hsa-miR-6848-5p, hsa-miR-6849-3p, hsa-miR-6851-3p, hsa-miR-6852-5p, hsa-miR-6853-5p, hsa-miR-6855-3p, hsa-miR-6855-5p, hsa-miR-6856-5p, hsa-miR-6857-3p, hsa-miR-6859-3p, hsa-miR-6859-5p, hsa-miR-6860, hsa-miR-6862-5p, hsa-miR-6864-3p, hsa-miR-6865-3p, hsa-miR-6865-5p, hsa-miR-6867-5p, hsa-miR-6868-3p, hsa-miR-6870-5p,
hsa-miR-6871-5p, hsa-miR-6872-3p, hsa-miR-6873-3p, hsa-miR-6873-5p, hsa-miR-6875-3p, hsa-miR-6875-5p, hsa-miR-6876-3p, hsa-miR-6876-5p, hsa-miR-6877-3p, hsa-miR-6878-3p, hsa-miR-6878-5p, hsa-miR-6880-5p, hsa-miR-6882-5p, hsa-miR-6883-5p, hsa-miR-6884-5p, hsa-miR-6885-3p, hsa-miR-6887-3p, hsa-miR-6887-5p, hsa-miR-6888-3p, hsa-miR-6888-5p, hsa-miR-6889-5p, hsa-miR-6890-3p, hsa-miR-6890-5p, hsa-miR-6891-3p, hsa-miR-6891-5p,
hsa-miR-6893-3p, hsa-miR-6893-5p, hsa-miR-6894-5p, hsa-miR-7-1-3p, hsa-miR-7-2-3p, hsa-miR-7-5p, hsa-miR-708-5p, hsa-miR-7106-5p, hsa-miR-7107-5p, hsa-miR-7109-3p, hsa-miR-7109-5p, hsa-miR-711, hsa-miR-7110-3p, hsa-miR-7110-5p, hsa-miR-7111-5p, hsa-miR-7113-5p, hsa-miR-7114-3p, hsa-miR-7114-5p, hsa-miR-7150, hsa-miR-7151-3p, hsa-miR-7152-5p, hsa-miR-7153-3p, hsa-miR-7154-3p, hsa-miR-7154-5p, hsa-miR-7156-3p,
hsa-miR-7157-5p, hsa-miR-7158-3p, hsa-miR-7158-5p, hsa-miR-7160-5p, hsa-miR-7161-3p, hsa-miR-7162-3p, hsa-miR-744-3p, hsa-miR-744-5p, hsa-miR-758-3p, hsa-miR-758-5p, hsa-miR-760, hsa-miR-761, hsa-miR-762, hsa-miR-765, hsa-miR-766-3p, hsa-miR-766-5p, hsa-miR-769-3p, hsa-miR-769-5p, hsa-miR-770-5p, hsa-miR-7703, hsa-miR-7845-5p, hsa-miR-7847-3p, hsa-miR-7850-5p, hsa-miR-7851-3p, hsa-miR-7853-5p,
hsa-miR-7855-5p, hsa-miR-7977, hsa-miR-7978, hsa-miR-802, hsa-miR-8053, hsa-miR-8054, hsa-miR-8056, hsa-miR-8057, hsa-miR-8059, hsa-miR-8062, hsa-miR-8063, hsa-miR-8064, hsa-miR-8066, hsa-miR-8069, hsa-miR-8075, hsa-miR-8077, hsa-miR-8079, hsa-miR-8081, hsa-miR-8084, hsa-miR-8085, hsa-miR-8087, hsa-miR-8088, hsa-miR-8485, hsa-miR-873-5p, hsa-miR-875-3p,
hsa-miR-876-3p, hsa-miR-876-5p, hsa-miR-877-3p, hsa-miR-877-5p, hsa-miR-887-5p, hsa-miR-889-3p, hsa-miR-890, hsa-miR-891a-3p, hsa-miR-892c-3p, hsa-miR-892c-5p, hsa-miR-920, hsa-miR-922, hsa-miR-924, hsa-miR-92a-2-5p, hsa-miR-92a-3p, hsa-miR-92b-3p, hsa-miR-93-3p, hsa-miR-93-5p, hsa-miR-935, hsa-miR-937-5p, hsa-miR-939-3p, hsa-miR-939-5p, hsa-miR-940, hsa-miR-941, hsa-miR-944,
hsa-miR-95-3p, hsa-miR-95-5p, hsa-miR-98-3p, hsa-miR-98-5p, hsa-miR-99a-5p

microRNA set: unfolded protein binding (GO:0051082)
